Gene list: HP_ABNORMAL_VENOUS_MORPHOLOGY
Species: Homo sapiens
Database: MSigDB 2026.2.Hs, Human Phenotype Ontology
Description: Abnormal venous morphology. An anomaly of vein. [https://orcid.org/0000-0002-0736-9199]
Exact source: HP:0002624

Members (168):
ACVR2B, ADH5, AEBP1, AGGF1, AKT1, ALPK3, ALX4, ANTXR1, ARVCF, ATN1, ATP6V0A2, ATP6V1A, ATP6V1E1, ATP7A, BANF1, BAP1, BRWD1, C1R, C1S, CCDC39, CCDC40, CCM2, CCNO, CFAP221, CFAP298,
CFAP300, CFAP74, CFC1, CIROP, CIROZ, CLCNKB, CLXN, COG4, COL3A1, COMT, CREBBP, CWC27, DAW1, DNAAF1, DNAAF11, DNAAF19, DNAAF2, DNAAF3, DNAAF4, DNAAF5, DNAAF6, DNAH1, DNAH11, DNAH5, DNAH7,
DNAH9, DNAI1, DNAI2, DNAJB13, DNAL1, DOT1L, DRC1, DRC2, DRC4, ENG, EP300, EPHB4, ERCC8, FADD, FIBP, FLT4, FOXC2, FOXF1, FOXJ1, G6PC3, GAS2L2, GJC2, GLMN, GNAQ, GNB2,
GP1BB, GPR35, HIRA, HYAL2, HYDIN, JMJD1C, KDM3B, KDM6B, KIF5A, KRIT1, LEMD2, LMNA, LRPPRC, LRRC56, MCIDAS, MED25, MID1, MMP21, MST1, MSX2, NCAPG2, NDP, NEK10, NME5, NME8,
NOTCH3, ODAD1, ODAD2, ODAD3, ODAD4, OFD1, PDCD10, PDGFRB, PIEZO1, PIK3CA, PIK3R1, PLOD1, PLXND1, POLR3A, PPARG, PPP1R15B, PRKACB, PRKCD, PROC, PROS1, PTDSS1, PTEN, PYCR1, RAI1, RASA1,
RBM10, RNU5B-1, RPGR, RREB1, RSPH1, RSPH3, RSPH4A, RSPH9, SEC24C, SEMA4D, SLC12A3, SLC25A24, SLC29A3, SLC39A13, SMAD2, SMAD3, SMG8, SMOC1, SOX17, SPAG1, SPEF2, SRCAP, STK36, TBX1, TBX5,
TCF4, TEK, TGFB2, THBS2, TM2D3, TMEM260, TTC12, UBE2A, UFD1, UGGT1, UQCRFS1, VEGFC, VHL, WT1, ZIC3, ZMPSTE24, ZMYND10, ZNF699
